Compound: PD233764
Species: Homo sapiens
Database: Probes & Drugs

Targets (7):
- AMPC: biochemical pActivity 5.95
- HTT (huntingtin): biochemical pActivity 4.45
- KDM4E (lysine demethylase 4E): biochemical pActivity 4.55
- LMNA (lamin A/C): biochemical pActivity 4.45
- NPSR1 (neuropeptide S receptor 1): biochemical pActivity 4.6
- RORC (RAR related orphan receptor C): biochemical pActivity 4.45
- SKA: biochemical pActivity 5.36
